microRNA set: TEX41
Species: Homo sapiens
Database: miEAA, NPInter mature

microRNAs (13):
hsa-miR-15b-5p, hsa-miR-301b-3p, hsa-miR-195-3p, hsa-miR-503-3p, hsa-miR-497-3p, hsa-miR-19b-1-5p, hsa-miR-493-5p, hsa-miR-431-5p, hsa-miR-16-1-3p, hsa-miR-409-5p, hsa-miR-4500, hsa-miR-4458, hsa-miR-424-5p
